Relations of Homo sapiens SLC11A1 in MSigDB transcription factor motif sets, through Pathway Commons

SLC11A1 has its expression controlled by JUN; MAFG; NFE2; NFE2L2.